# GUCUCUC

Organism: Homo sapiens
Source: miEAA, miRBase Seed family mature

microRNAs (1):
- hsa-miR-6895-3p
